# mRNA (cytidine-5-)-methyltransferase activity (GO:0062152)

Organism: Rattus norvegicus
Source: miEAA, GO Annotations indirect mature

microRNAs (1):
rno-miR-132-5p
